# congenital nystagmus 6

Organism: Rattus norvegicus
Source: Alliance of Genome Resources disease annotations
Evidence codes: IEA electronic annotation

A congenital nystagmus that has material basis in hemizygous of homoxygous mutation in the GPR143 gene on chromosome Xp22.2.

Associated genes (1):
- Gpr143 (G protein-coupled receptor 143): implicated via orthology, IEA based on GPR143 (Hsa)

Identifier: DOID:0111795
Synonyms: congenital nystagmus 6, X-linked; NYS6
Parent terms: is a congenital nystagmus
